Organism: Danio rerio
Source: FishEnrichr library KEGG 2019
Set type: genes taking part in a curated pathway

Genes (51):
- hes1 (hes family bHLH transcription factor 1)
- atrip (ATR interacting protein)
- faap100 (FA core complex associated protein 100)
- fanci (FA complementation group I)
- rev3l (REV3 like, DNA directed polymerase zeta catalytic subunit)
- cenpx (centromere protein X)
- rev1 (REV1 DNA directed polymerase)
- fanca (FA complementation group A)
- rpa2 (replication protein A2)
- poln (polymerase (DNA directed) nu)
- fan1 (FANCD2 and FANCI associated nuclease 1)
- mlh1 (mutL homolog 1, colon cancer, nonpolyposis type 2 (E. coli))
- brca2 (BRCA2 DNA repair associated)
- fancf (FA complementation group F)
- polk (polymerase (DNA directed) kappa)
- pms2 (PMS1 homolog 2, mismatch repair system component)
- poli (polymerase (DNA directed) iota)
- wdr48a (WD repeat domain 48a)
- top3b (DNA topoisomerase III beta)
- slx1b (structure-specific endonuclease subunit SLX1B)
- hes4 (hes family bHLH transcription factor 4)
- rmi2 (RecQ mediated genome instability 2)
- telo2 (TEL2, telomere maintenance 2, homolog (S. cerevisiae))
- fance (FA complementation group E)
- rad51c (RAD51 paralog C)
- fancg (FA complementation group G)
- polh (polymerase (DNA directed), eta)
- palb2 (partner and localizer of BRCA2)
- blm (BLM RecQ like helicase)
- atr (ATR checkpoint kinase)
- fancd2 (FA complementation group D2)
- mus81 (MUS81 structure-specific endonuclease subunit)
- top3a (DNA topoisomerase III alpha)
- rpa3 (replication protein A3)
- faap24 (FA core complex associated protein 24)
- brip1 (BRCA1 interacting DNA helicase 1)
- ube2t (ubiquitin-conjugating enzyme E2T (putative))
- rpa1 (replication protein A1)
- fancc (FA complementation group C)
- wdr48b (WD repeat domain 48b)
- ercc4 (ERCC excision repair 4, endonuclease catalytic subunit)
- fancm (FA complementation group M)
- slx4 (SLX4 structure-specific endonuclease subunit homolog (S. cerevisiae))
- ercc1 (ERCC excision repair 1, endonuclease non-catalytic subunit)
- eme2 (essential meiotic structure-specific endonuclease subunit 2)
- fancl (FA complementation group L)
- cenps (centromere protein S)
- usp1 (ubiquitin specific peptidase 1)
- rad51 (RAD51 recombinase)
- rmi1 (RMI1, RecQ mediated genome instability 1, homolog (S. cerevisiae))
- eme1 (essential meiotic structure-specific endonuclease 1)

Gene set: Fanconi anemia pathway
